Organism: Homo sapiens
Source: Enrichr library Rare Diseases AutoRIF ARCHS4 Predictions
Set type: genes associated with a disease
Resource: https://amp.pharm.mssm.edu/geneshot/

Genes (200):
ABL1, ACIN1, AHCY, ALDH18A1, ALYREF, ANAPC1, AP3D1, APH1A, ARHGAP11A, ARHGEF16, ATXN2L, BLTP2, BUB1, BUB1B, CAD, CARM1, CCAR2, CCNA2, CD2AP, CDC25A, CDC6, CDCA5, CHAF1A, CHD4, CHERP,
CLUH, CNOT1, CSE1L, DAZAP1, DCAF15, DDX11, DDX54, DHX15, DHX37, DHX9, DIDO1, DSG2, E2F1, EEF2, EIF3A, EIF3B, EIF3C, EIF4G1, ERF, ESPL1, ETF1, F11R, FANCI, FBXL19, FOXM1,
FUBP3, FUS, G3BP1, GANAB, GATAD2A, GCN1, GLDC, GTF3C1, HASPIN, HCFC1, HDGF, HEATR1, HIRA, HNRNPA2B1, HNRNPA3, HNRNPAB, HNRNPF, HNRNPL, HNRNPU, HNRNPUL1, HSPD1, HUWE1, HYOU1, ICMT, ILF3,
INCENP, INTS1, IPO5, IPO7, KCNK5, KDM5C, KHSRP, KIF11, KIFC1, KPNB1, LARP1, LIG1, LMNB1, LMNB2, LONP1, LRPPRC, LRRC59, LSR, MAZ, MCM2, MCM3, MCM4, MCM5, MCM7, MDC1,
MDN1, MGAT4B, MLEC, MOGS, MTHFD1, MYBBP1A, MYBL2, NAA50, NACC1, NCAPD2, NCAPG, NCAPG2, NDC1, NELFB, NEMP1, NONO, NOP9, NR1I2, NUP153, NUP188, NUP205, NUP210, PABPC4, PAICS, PARP1,
PCK2, PDIA4, PES1, PFAS, PHRF1, PI4K2B, PLCB3, POLD1, PPRC1, PRKDC, PRPF19, PRPF8, PRRC2A, PSMD3, PTBP1, RAD23B, RAD54L, RAVER1, RBM12, RCC1, RCC2, RFWD3, RRP1B, SENP3, SEPHS1,
SEPTIN9, SERBP1, SF3B3, SFPQ, SLC16A1, SLC39A14, SLC4A2, SMARCC1, SMARCD1, SMC4, SMG5, SMPD4, SND1, SNRNP200, SPAG5, SPINDOC, SRRT, SRSF1, SSRP1, STK24, STRN4, SUPT16H, SUPT6H, SYNCRIP, TAF15,
TCF20, TICRR, TJP2, TKT, TM9SF3, TMPO, TOPBP1, TPX2, TRAF7, TRIM28, TRIM71, TRRAP, U2AF2, UBR4, UBTF, UPF1, VARS1, VAV2, WDHD1, WDR5, XPO1, XRCC5, YBX1, ZBTB12, ZDHHC5

Set: Ovarian germ cell tumor
